Disease: autosomal recessive neurodevelopmental disorder with or without hyperkinetic movements and seizures
Species: Rattus norvegicus
Database: Rat Genome Database disease ontology annotations
Description: An autosomal recessive intellectual developmental disorder characterized by severely delayed psychomotor development, severely impaired intellectual development, and involuntary movements, including stereotypic movements, spasticity, and dystonia that has material basis in homozygous mutation in the GRIN1 gene on chromosome 9q34.
Identifier: DOID:0070739
Synonyms: autosomal recessive neurodevelopmental disorder with or without hyperkinetic movements and seizures; NDHMSR; Neurodevelopmental Disorder with or without Hyperkinetic Movements and Seizures, Autosomal Recessive
Parent terms: is a autosomal recessive intellectual developmental disorder
Evidence codes: ISO sequence orthology

Genes annotated directly (1):
- Grin1 (glutamate ionotropic receptor NMDA type subunit 1): ISO from OMIM; ISO from ClinVar PMID:22833210
